Organism: Xenopus laevis
Source: Gene Ontology annotations
Aspect: molecular function
Evidence codes: IEA electronic annotation

Genes annotated directly (1):
- ftsj3.L: enables, IEA

Further genes annotated to more specific terms (9):
- zcchc4.S (zinc finger CCHC-type containing 4 S homeolog)
- mettl25b.L
- nsun5.L
- mrm3.L
- emg1.S
- bud23.L
- tfb1m.L (transcription factor B1, mitochondrial L homeolog)
- dimt1.L
- emg1.L

GO term: rRNA methyltransferase activity
Catalysis of the transfer of a methyl group from S-adenosyl-L-methionine to a nucleoside residue in an rRNA molecule. The methyl group can be transfered to the nucleobase or to the ribose group of the nucleoside.
Identifier: GO:0008649
Parent terms: is a RNA methyltransferase activity; is a S-adenosylmethionine-dependent methyltransferase activity; is a catalytic activity, acting on a rRNA
Child terms with annotated genes: rRNA (adenine) methyltransferase activity (4); rRNA (cytosine) methyltransferase activity (1); rRNA (guanine) methyltransferase activity (1); rRNA (uridine) methyltransferase activity (1); rRNA (pseudouridine) methyltransferase activity (2)
